CCAR2
Homo sapiens, miEAA, miRTarBase mature

microRNAs (18):
hsa-miR-138-5p, hsa-miR-6733-5p, hsa-miR-615-3p, hsa-miR-149-5p, hsa-miR-877-3p, hsa-miR-4681, hsa-miR-133a-5p, hsa-miR-505-5p, hsa-miR-3153, hsa-miR-583, hsa-miR-6131, hsa-miR-6739-5p, hsa-miR-19b-3p, hsa-miR-760, hsa-miR-124-3p, hsa-miR-6768-5p, hsa-miR-4539, hsa-miR-24-3p
